Disease: hyper IgE syndrome
Species: Homo sapiens
Database: Alliance of Genome Resources disease annotations
Description: A hyperimmunoglobulin syndrome that is characterized by eczema, distinct facial features, a tendency to experience bone fractures and recurrent bacterial infections of the skin and lungs.
Identifier: DOID:0080545
Synonyms: HIE Syndrome; HIE syndromes; Hyper-IgE Syndromes; Hyperimmunoglobulinemia E Syndrome; Hyperimmunoglobulinemia E Syndromes; hyperimmunoglobulin E recurrent infection syndrome
Parent terms: is a hyperimmunoglobulin syndrome; is a phagocyte bactericidal dysfunction
Child terms with annotated genes: hyper IgE recurrent infection syndrome 2 (1); autosomal recessive hyper-IgE syndrome 3 with recurrent infections (1); hyper IgE recurrent infection syndrome 4 (1); immunodeficiency 35 (1); autosomal dominant hyper-IgE syndrome 1 with recurrent infections (1)
Evidence codes: IAGP association of genotype and phenotype

Associated genes (2):
- STAT6 (signal transducer and activator of transcription 6): implicated, IAGP
- IL6R (interleukin 6 receptor): implicated, IAGP

Further genes annotated to more specific terms (5):
DOCK8, IL6ST, STAT3, TYK2, ZNF341
